aryl hydrocarbon receptor binding
Sus scrofa, Gene Ontology annotations

Binding to an aryl hydrocarbon receptor.

Identifier: GO:0017162
Parent terms: is a signaling receptor binding; is a RNA polymerase II-specific DNA-binding transcription factor binding
Aspect: molecular function
Evidence codes: IEA electronic annotation

Genes annotated directly: enables, IEA (4):
AIP ARNT TAF4 NCOA2
